Organism: Xenopus tropicalis
Source: Gene Ontology annotations
Aspect: biological process
Evidence codes: IEA electronic annotation

Genes annotated directly (1):
- qars1: acts upstream of or within, IEA

GO term: glutaminyl-tRNA aminoacylation
The process of coupling glutamine to glutaminyl-tRNA, catalyzed by glutaminyl-tRNA synthetase. The glutaminyl-tRNA synthetase is a class-I synthetase. The activated amino acid is transferred to the 2'-OH group of a glutamine-accetping tRNA. The 2'-O-aminoacyl-tRNA will ultimately migrate to the 3' position via transesterification.
Identifier: GO:0006425
Parent terms: is a tRNA aminoacylation for protein translation
